Phenotype: liver
Organism: Danio rerio
Source: ZFIN single-gene phenotypes, by affected structure or process (part 3 of 3)
Aspect: zebrafish anatomy
Solid compound organ with three lobes that has many functions including bile production, blood detoxification, the production of critical plasma proteins and clotting factors, complement proteins  and the storage of many substances, such as lipids, amino acids, iron, and glycogen. Female fish produce vitellogenins in the liver.
Identifier: ZFA:0000123
Parent terms: is a anatomical entity; is a solid compound organ; part of liver and biliary system; part of digestive system
Child terms with annotated genes: hepatic vein (1); hepatic portal vein (1); hepatic sinusoid (6); bile canaliculus (11); bile ductule (12); intrahepatic bile duct (40); left liver lobe (1); hepatocyte (69)

Genes whose perturbation gives this phenotype, continued:
- cct5: (hypoplastic) cct5<hi2972bTg/hi2972bTg> ZDB-PUB-040708-1; (quality) cct5<hi2972bTg> ZDB-PUB-060503-2
- csf1ra: (macrophage decreased amount) csf1ra<j4blue/j4blue>; w200Tg ZDB-PUB-150711-2; (hepatocyte disorganized) csf1ra<nku3/nku3> (TU) ZDB-PUB-210317-17
- net1: (decreased amount) TU + MO1-net1 ZDB-PUB-170806-6
- tspan4a: (morphology) tspan4a<tsu2cd/tsu2cd> ZDB-PUB-190803-9; (decreased size) tspan4a<tsu2cd/tsu2cd> ZDB-PUB-190803-9
- fhl1b: (decreased distribution) WT + MO1-fhl1b + MO2-fhl1b ZDB-PUB-160205-2
- fbxl4: (vacuolated) fbxl4<sa12470/sa12470> ZDB-PUB-220727-8; (decreased size) fbxl4<sa12470/sa12470> ZDB-PUB-230822-51
- angptl3: (lipid droplet decreased amount) WT + MO1-angptl3 ZDB-PUB-140513-244; (decreased size) WT + MO1-angptl3 ZDB-PUB-140513-244; (decreased size) s843Tg + MO1-angptl3 ZDB-PUB-140513-244; 1 more
- dnmt1: (hypoplastic) dnmt1<s872/s872>; gz15Tg; jh1Tg ZDB-PUB-090731-2; (hypoplastic) dnmt1<s904/s904>; gz15Tg ZDB-PUB-090731-2; (hypoplastic) dnmt1<s872/s872>; gz15Tg ZDB-PUB-090731-2; 2 more
- ppp1r12a: (aplastic) ppp1r12a<sq181/sq181> (AB) ZDB-PUB-080915-1; (aplastic) ppp1r12a<hi2653Tg/hi2653Tg> ZDB-PUB-080915-1; (mislocalised ventrally) ppp1r12a<sq181/sq181> (AB) ZDB-PUB-080915-1; 5 more
- cse1l: (immature) cse1l<s866/s866>; gz15Tg ZDB-PUB-101018-11; (decreased size) cse1l<s866/s866>; gz15Tg ZDB-PUB-101018-11
- arf6b: (decreased size) gz15Tg; um14Tg + MO2-arf6b ZDB-PUB-150918-5
- rpl7: (hypoplastic) rpl7<hi1061Tg/hi1061Tg> ZDB-PUB-040708-1
- utp15: (hypoplastic) utp15<hi1370Tg/hi1370Tg> ZDB-PUB-040708-1
- unm_m73: (quality) unm_m73<m73> (AB) ZDB-PUB-060503-2; (brown) unm_m73<m73/m73> (AB) ZDB-PUB-970210-28; (grey) unm_m73<m73/m73> (AB) ZDB-PUB-970210-28
- med14: (quality) med14<hi2143Tg> ZDB-PUB-060503-2; (hypoplastic) med14<hi2143Tg/hi2143Tg> ZDB-PUB-040708-1
- unm_muz109: (increased size) unm_muz109<muz109/muz109> (AB) ZDB-PUB-150508-4; (fatty) unm_muz109<muz109/muz109> (AB) ZDB-PUB-150508-4; (color) unm_muz109<muz109/muz109> (AB) ZDB-PUB-150508-4
- prkaa1: (lipid decreased amount) WT + MO3-prkaa1 ZDB-PUB-210813-11
- zmat2: (hypoplastic) zmat2<hi526bTg/hi526bTg> ZDB-PUB-040708-1; (quality) zmat2<hi526bTg> ZDB-PUB-060503-2
- cnot1: (hypoplastic) cnot1<hi4201bTg/hi4201bTg> ZDB-PUB-040708-1; (quality) cnot1<hi4201bTg> ZDB-PUB-060503-2; (decreased size) cnot1<hi4201bTg/hi4201bTg> ZDB-PUB-080826-21
- smc4: (hypoplastic) smc4<hi1143Tg/hi1143Tg> ZDB-PUB-040708-1
- snapc4: (decreased size) WT + MO2-snapc4 ZDB-PUB-120111-24; (decreased size) WT + MO1-snapc4 ZDB-PUB-120111-24; (decreased size) snapc4<s445/s445>; gz15Tg ZDB-PUB-120111-24; 1 more
- nav3: (aplastic) s870Tg + MO1-nav3 ZDB-PUB-110511-16; (shape) s870Tg + MO1-nav3 ZDB-PUB-110511-16; (decreased size) s870Tg + MO1-nav3 ZDB-PUB-110511-16; 1 more
- slc25a20: (iron cation increased distribution) slc25a20<nii7/nii7> (AB) ZDB-PUB-241210-1
- wnt2: (hypoplastic) s854Tg + MO3-wnt2 ZDB-PUB-110721-9; (decreased size) WT + MO3-wnt2 ZDB-PUB-110721-9; (decreased size) gz2Tg; gz4Tg; s854Tg + MO3-wnt2 ZDB-PUB-110721-9; 3 more
- abce1: (quality) abce1<hi2453Tg> ZDB-PUB-060503-2; (hypoplastic) abce1<hi2453Tg/hi2453Tg> ZDB-PUB-040708-1
- esr2b: (absent) esr2b<uab127/uab127>; c262Tg/c262Tg ZDB-PUB-171025-2
- etfa: (mitochondrial crista decreased mass density) etfa<vu463/vu463> ZDB-PUB-130710-30; (mitochondrion swollen) etfa<vu463/vu463> ZDB-PUB-130710-30; (lipid droplet increased amount) etfa<vu463/vu463> ZDB-PUB-130710-30; 5 more
- grna: (decreased size) WT + MO5-grna + MO6-grna ZDB-PUB-101027-24; (decreased size) zf235Tg + MO5-grna + MO6-grna ZDB-PUB-101027-24
- stil: (hypoplastic) stil<hi1262Tg/hi1262Tg> ZDB-PUB-040708-1
- upf3a: (increased size) upf3a<zju126/zju126> (TU) ZDB-PUB-190405-14
- opa1 (OPA1 mitochondrial dynamin like GTPase): (decreased size) opa1<muz123/+> ZDB-PUB-230822-51
- rplp1: (quality) rplp1<hi3653bTg> ZDB-PUB-060503-2; (hypoplastic) rplp1<hi1444Tg/hi1444Tg> ZDB-PUB-040708-1; (quality) rplp1<hi3988Tg> ZDB-PUB-060503-2
- atp6v0ca: (hypoplastic) atp6v0ca<hi1207Tg/hi1207Tg> ZDB-PUB-040708-1; (decreased size) atp6v0ca<hi1207Tg/hi1207Tg> ZDB-PUB-080826-21
- naxe (NAD(P)HX epimerase): (fatty) naxe<muz108/muz108> (AB) ZDB-PUB-150508-4; (increased size) naxe<muz108/muz108> (AB) ZDB-PUB-150508-4; (color) naxe<muz108/muz108> (AB) ZDB-PUB-150508-4
- cep70: (inverted) WT + MO1-cep70 ZDB-PUB-090310-1
- tp53 (tumor protein p53): (hepatocellular carcinoma present) tp53<zdf1/+>; gz15Tg ZDB-PUB-110713-26; (spatial pattern) tp53<zf3638/zf3638> ZDB-PUB-210822-2; (decreased amount) tp53<zf3638/zf3638> ZDB-PUB-210822-2
- scap: (cell fatty) WT + MO2-scap ZDB-PUB-160827-7
- vps11: (hyperplastic) vps11<wsu1/wsu1> (AB) ZDB-PUB-110221-23
- epg5: (increased size) epg5<ia31/ia31> ZDB-PUB-190227-20
- unm_muz115: (increased size) unm_muz115<muz115/muz115> (AB) ZDB-PUB-150508-4; (color) unm_muz115<muz115/muz115> (AB) ZDB-PUB-150508-4
- sec31b: (decreased size) WT + MO1-sec31b ZDB-PUB-140513-356
- vhl: (increased amount) vhl<hu2117/hu2117> ZDB-PUB-200508-9
- gle1: (hypoplastic) gle1<hi4161aTg/hi4161aTg> ZDB-PUB-040708-1; (quality) gle1<hi4161aTg> ZDB-PUB-060503-2
- npc2.1: (increased amount) npc2.1<waw302/waw302> (TL) ZDB-PUB-210515-9; (decreased amount) npc2.1<waw302/waw302> (TL) ZDB-PUB-210515-9; (calcium ion homeostasis process quality) npc2.1<waw302/waw302> (TL) ZDB-PUB-210515-9; 1 more
- atg7: (hepatic tumor increased tendency male organism) atg7<hza54/+> (AB) ZDB-PUB-200229-2; (hepatic tumor increased tendency male organism) atg7<hza55/+> (AB) ZDB-PUB-200229-2
- gins3: (hypoplastic) gins3<hi1241Tg/hi1241Tg> ZDB-PUB-040708-1; (quality) gins3<hi1241Tg> ZDB-PUB-060503-2
- rps12 (ribosomal protein S12): (hypoplastic) rps12<hi1227Tg/hi1227Tg> ZDB-PUB-040708-1
- ttk: (quality) ttk<hi1830Tg> ZDB-PUB-060503-2
- hspa9: (quality) hspa9<hi2473Tg> ZDB-PUB-060503-2; (quality) hspa9<hi3366Tg> ZDB-PUB-060503-2; (hypoplastic) hspa9<hi2473Tg/hi2473Tg> ZDB-PUB-040708-1
- gsdf: (decreased amount) gsdf<b1279/b1279> ZDB-PUB-170901-4; (lipid droplet increased amount) gsdf<b1279/b1279> ZDB-PUB-170901-4
- rps18: (hypoplastic) rps18<hi1026Tg/hi1026Tg> ZDB-PUB-040708-1
- gata5: (absent) WIK + CRISPR4-gata5 ZDB-PUB-220514-8; (absent) WIK + CRISPR4-gata5 + CRISPR5-gata5 + CRISPR6-gata5 ZDB-PUB-220514-8
- vmp1: (opaque) vmp1<jt3/jt3> (RW) ZDB-PUB-190919-1; (lipoprotein increased amount) vmp1<jt3/jt3> (RW) ZDB-PUB-190919-1; (color) vmp1<muz110/muz110> (AB) ZDB-PUB-150508-4; 1 more
- lamb1a: (bilateral symmetry) lamb1a<s804/s804>; s854Tg ZDB-PUB-130709-51; (bilateral symmetry) s854Tg + MO2-lamb1a ZDB-PUB-130709-51
- man1a2: (determination of liver left/right asymmetry disrupted) WT + MO1-man1a2 ZDB-PUB-201120-132; (spatial pattern) WT + MO1-man1a2 ZDB-PUB-201120-132
- rfx2: (symmetry) WT + MO2-rfx2 ZDB-PUB-120112-1
- srebf2: (decreased size) TU + MO1-srebf2 ZDB-PUB-160218-3
- thoc2: (hypoplastic) thoc2<hi3237Tg/hi3237Tg> ZDB-PUB-040708-1; (quality) thoc2<hi3237Tg> ZDB-PUB-060503-2; (increased size) thoc2<hi3237Tg> ZDB-PUB-050711-9
- utp25: (nucleolus increased amount) utp25<hi429Tg/hi429Tg> (AB) ZDB-PUB-200627-4; (decreased size) utp25<hi429Tg/hi429Tg> ZDB-PUB-020521-9; (nucleus decreased amount) utp25<hi429Tg/hi429Tg> (AB) ZDB-PUB-200627-4; 2 more
- slc30a10: (fatty) slc30a10<zju12/zju12> ZDB-PUB-170712-13; (manganese(2+) increased amount) slc30a10<zju12/zju12> ZDB-PUB-170712-13
- surf6: (hypoplastic) surf6<hi1769Tg/hi1769Tg> ZDB-PUB-040708-1; (quality) surf6<hi1769Tg> ZDB-PUB-060503-2
- slc25a17: (decreased amount) WT + MO2-slc25a17 ZDB-PUB-190613-5; (decreased size) gz15aTg + MO2-slc25a17 ZDB-PUB-190613-5
- wdr33: (quality) wdr33<hi2246Tg> ZDB-PUB-060503-2; (hypoplastic) wdr33<hi2246Tg/hi2246Tg> ZDB-PUB-040708-1
- kdsr: (increased amount) kdsr<muz106/+> (AB/TU) ZDB-PUB-190206-8; (increased size) kdsr<muz106/muz106> (AB/TU) ZDB-PUB-190206-8; (lipid increased amount) kdsr<muz106/muz106> (AB/TU) ZDB-PUB-190206-8; 2 more
- cep192: (quality) cep192<sa875/sa875> (TL) ZDB-PUB-120207-1
- gmps (guanosine monophosphate synthase): (cell population proliferation decreased rate) gmps<s850/s850> ZDB-PUB-130709-22; (decreased size) gmps<s850/s850>; lri1Tg ZDB-PUB-130709-22
- tm6sf2b: (fatty) WT + MO1-tm6sf2b ZDB-PUB-161228-1; (fatty) WT + CRISPR2-tm6sf2b ZDB-PUB-161228-1; (increased amount) WT + MO1-tm6sf2b ZDB-PUB-161228-1; 4 more
- apobb.1: (fatty) apobb.1<wz25/wz25> ZDB-PUB-210709-9; (hepatocyte has extra parts of type hepatocyte lipid droplet) apobb.1<wz25/wz25> ZDB-PUB-210709-9
- zic3: (mislocalised laterally) AB + MO1-zic3 ZDB-PUB-120202-3
- ice1: (quality) ice1<hi3655dTg> ZDB-PUB-060503-2
- cct2: (hypoplastic) cct2<hi642Tg/hi642Tg> ZDB-PUB-040708-1
- vps51: (quality) vps51<p9emcf/p9emcf> ZDB-PUB-060503-2; (fatty) vps51<p9emcf/+> ZDB-PUB-100910-33
- hhex: (decreased distribution) hhex<zju16/zju16> ZDB-PUB-181115-13; (morphology) hhex<zju16/zju16>; gz15Tg ZDB-PUB-181115-13; (hypoplastic) hhex<s721/s721>; as3Tg ZDB-PUB-191108-32; 10 more
- sec31a: (absent) AB + MO1-sec31a ZDB-PUB-120529-7; (decreased size) AB + MO1-sec31a ZDB-PUB-120529-7
- mmp23bb: (decreased size) AB + MO2-mmp23bb ZDB-PUB-101115-15; (decreased size) AB + MO1-mmp23bb ZDB-PUB-101115-15; (decreased size) zf282Et + MO1-mmp23bb ZDB-PUB-101115-15
- mmut: (mitochondrion circular) mmut<zh602/zh602> (TL, TU) ZDB-PUB-200225-3; (mitochondrial crista disorganized) mmut<zh602/zh602> (TL, TU) ZDB-PUB-200225-3; (mitochondrion morphology) mmut<zh602/zh602> (TL, TU) ZDB-PUB-200225-3
- kdrl: (vasculature decreased branchiness) kdrl<um19/um19>; s843Tg ZDB-PUB-160827-7
- copz1: (hypoplastic) copz1<hi528Tg/hi528Tg> ZDB-PUB-040708-1
- fech: (has extra parts of type erythroid lineage cell) fech<m248/m248> (AB) ZDB-PUB-000927-2; (quality) fech<tu271/tu271> ZDB-PUB-060503-2
- cct7: (hypoplastic) cct7<hi800aTg/hi800aTg> ZDB-PUB-040708-1
- surf1: (decreased size) surf1<cri2/cri2> ZDB-PUB-230822-51; (decreased size) surf1<cri1/cri1> ZDB-PUB-230822-51
- sars1: (quality) sars1<hi3817Tg> ZDB-PUB-060503-2; (hypoplastic) sars1<hi3817Tg/hi3817Tg> ZDB-PUB-040708-1
- nf2b: (increased size) nf2b<hi3332Tg> ZDB-PUB-050711-9; (quality) nf2b<hi3332Tg> ZDB-PUB-060503-2
- arf6a: (decreased size) gz15Tg; um14Tg + MO2-arf6a ZDB-PUB-150918-5
- kmt2d: (mislocalised) AB + CRISPR13-kmt2d ZDB-PUB-200802-10
- nr1h4: (increased amount) nr1h4<rdu81/rdu81> ZDB-PUB-210728-13
- pparg: (malonaldehyde increased amount) pparg<ecn6/ecn6> (AB) ZDB-PUB-220419-9; (fatty acid increased amount) pparg<ecn6/ecn6> (AB) ZDB-PUB-220419-9; (reactive oxygen species increased amount) pparg<ecn6/ecn6> (AB) ZDB-PUB-220419-9; 9 more
- pnpla2 (patatin-like phospholipase domain containing 2): (vacuole increased amount) pnpla2<ecn8/ecn8> (AB) ZDB-PUB-210611-8; (decreased amount) pnpla2<ecn8/ecn8> (AB) ZDB-PUB-210611-8; (vacuolated) pnpla2<ecn8/ecn8> (AB) ZDB-PUB-210611-8; 3 more
- ccm2: (morphology) ccm2<s259/s259>; s843Tg ZDB-PUB-081029-18; (hypoplastic) ccm2<hi296aTg/hi296aTg> ZDB-PUB-040708-1; (quality) ccm2<hi296aTg> ZDB-PUB-060503-2
- vps18: (increased size) WT + MO1-vps18 ZDB-PUB-050711-9; (increased size) vps18<hi2499aTg> ZDB-PUB-050711-9; (quality) vps18<hi2499aTg> ZDB-PUB-060503-2
- gtpbp4: (quality) gtpbp4<hi2345Tg> ZDB-PUB-060503-2; (hypoplastic) gtpbp4<hi2345Tg/hi2345Tg> ZDB-PUB-040708-1
- gli1: (absent) gli1<ts269/ts269> ZDB-PUB-120111-10
- unm_muz103: (increased size) unm_muz103<muz103/muz103> (AB) ZDB-PUB-150508-4
- tbx16: (hypoplastic) tbx16<hi2109Tg/hi2109Tg> ZDB-PUB-040708-1; (quality) tbx16<hi2109Tg> ZDB-PUB-060503-2; (position) AB + MO3-tbx16 ZDB-PUB-170629-1; 3 more
- sec13: (decreased size) sec13<sq198/sq198> (AB) ZDB-PUB-120529-7; (basement membrane aplastic) sec13<sq198/sq198> (AB) ZDB-PUB-120529-7; (poly(A)+ mRNA export from nucleus decreased process quality) sec13<sq198/sq198> ZDB-PUB-140513-356; 2 more
- noc2l: (quality) noc2l<hi3773Tg> ZDB-PUB-060503-2; (hypoplastic) noc2l<hi3773Tg/hi3773Tg> ZDB-PUB-040708-1
- socs1a: (decreased amount) socs1a<ihb29/ihb29> (AB) ZDB-PUB-150312-1; (increased amount) socs1a<ihb33/ihb33> (AB) ZDB-PUB-150312-1; (increased amount) socs1a<ihb33/+> (AB) ZDB-PUB-150312-1; 7 more
- fabp2: (cholesteryl ester increased amount) fabp2<zf3195/zf3195> (AB) ZDB-PUB-200118-20; (increased amount) fabp2<zf3195/zf3195> (AB) ZDB-PUB-200118-20; (triglyceride increased amount) fabp2<zf3195/zf3195> (AB) ZDB-PUB-200118-20; 4 more
- utp11: (hypoplastic) utp11<hi2937Tg/hi2937Tg> ZDB-PUB-040708-1; (quality) utp11<hi2937Tg> ZDB-PUB-060503-2
- fgl1b (fibrinogen like 1B): (decreased distribution) AB/TU + MO1-fgl1b ZDB-PUB-150607-3; (decreased size) gz15Tg + MO1-fgl1b ZDB-PUB-150607-3; (decreased size) AB/TU + MO1-fgl1b ZDB-PUB-150607-3
- sar1b: (decreased size) gz15Tg + MO1-sar1b ZDB-PUB-150107-8; (organ growth decreased process quality) gz15Tg + MO1-sar1b ZDB-PUB-150107-8
- urb1: (decreased size) urb1<cq31/cq31>; cq32Tg ZDB-PUB-171219-3; (decreased distribution) urb1<cq31/cq31>; cq32Tg ZDB-PUB-171219-3; (decreased amount) cq32Tg + MO2-urb1 ZDB-PUB-171219-3; 3 more
- ash2l: (increased size) TU + MO3-ash2l ZDB-PUB-190405-14
- gper1 (G protein-coupled estrogen receptor 1): (decreased size) gper1<zf2223/zf2223>; as3Tg ZDB-PUB-190115-8; (decreased size) WT + MO4-gper1 ZDB-PUB-190115-8; (decreased size) WT + MO3-gper1 ZDB-PUB-190115-8; 1 more
- nop10: (quality) nop10<hi2578Tg> ZDB-PUB-060503-2; (immature) nop10<hi2578Tg/hi2578Tg> ZDB-PUB-110920-38; (hypoplastic) nop10<hi2578Tg/hi2578Tg> ZDB-PUB-040708-1
- psmc6: (hypoplastic) psmc6<hi3593Tg/hi3593Tg> ZDB-PUB-040708-1; (quality) psmc6<hi3593Tg> ZDB-PUB-060503-2; (decreased amount) psmc6<hi3593Tg/hi3593Tg> ZDB-PUB-221209-7
- lipf: (increased amount) lipf<ecn5/ecn5> (AB) ZDB-PUB-210611-8; (decreased amount) lipf<ecn5/ecn5> (AB) ZDB-PUB-210611-8; (vacuolated) lipf<ecn5/ecn5> (AB) ZDB-PUB-210611-8; 5 more
- wdr46: (hypoplastic) wdr46<hi1451Tg/hi1451Tg> ZDB-PUB-040708-1; (quality) wdr46<hi1451Tg> ZDB-PUB-060503-2
- prdm5: (hypoplastic) prdm5<hi61Tg/hi61Tg> ZDB-PUB-040708-1
- nup205: (quality) nup205<hi2720Tg> ZDB-PUB-060503-2; (quality) nup205<hi2352Tg> ZDB-PUB-060503-2; (quality) nup205<hi2992Tg> ZDB-PUB-060503-2; 2 more
- pes1: (decreased size) pes<hi2Tg/hi2Tg> ZDB-PUB-040708-1; (quality) pes<hi2Tg> (AB) ZDB-PUB-060503-2; (decreased size) pes<hi2Tg/hi2Tg> ZDB-PUB-970207-3
- pex2: (peroxisome absent) pex2<gf2/gf2> (RW) ZDB-PUB-210522-2; (peroxisome degenerate) pex2<gf2/gf2> (RW) ZDB-PUB-210522-2; (phytanic acid increased amount) pex2<gf1/gf1> (RW) ZDB-PUB-210522-2; 11 more
- rps7: (hypoplastic) rps7<hi1034bTg/hi1034bTg> ZDB-PUB-040708-1
- cnr1: (decreased distribution) cnr1<zf679/zf679> (TU) ZDB-PUB-160218-3; (decreased size) um14Tg + MO5-cnr1 ZDB-PUB-160218-3; (cysteine decreased amount) cnr1<zf679/zf679> (TU) ZDB-PUB-160218-3; 9 more
- add3a: (malformed) TL + MO2-add3a + MO3-add3a ZDB-PUB-160816-1; (decreased functionality) TL + MO2-add3a + MO3-add3a ZDB-PUB-160816-1; (has fewer parts of type intrahepatic bile duct) add3a<sa819/sa819> ZDB-PUB-160816-1; 2 more
- wrn: (increased amount) wrn<cq217/cq217> (AB) ZDB-PUB-250131-4; (decreased amount) wrn<sa34829/sa34829> ZDB-PUB-220920-33; (lipid increased amount) wrn<cq217/cq217> (AB) ZDB-PUB-250131-4
- ercc2: (morphology) ercc2<whu312/whu312> ZDB-PUB-220907-37; (decreased size) ercc2<whu312/whu312> ZDB-PUB-220907-37; (decreased amount) ercc2<whu312/whu312> ZDB-PUB-220907-37; 6 more
- mgaa: (hypoplastic) WT + MO1-mgaa ZDB-PUB-100105-40; (aplastic) s854Tg + MO1-mgaa ZDB-PUB-100105-40
- bef: (quality) bef<m362> (AB) ZDB-PUB-060503-2; (red brown) bef<m362/m362> (AB) ZDB-PUB-970210-28
- hand2: (duplicated) hand2<c99/c99> ZDB-PUB-100719-51; (duplicated) hand2<s40/s40> ZDB-PUB-100719-51
- tomm22: (decreased size) gz15Tg + MO1-tomm22 ZDB-PUB-100525-6; (disorganized) tomm22<s469/s469>; as3Tg ZDB-PUB-100525-6; (increased amount) kyu1Tg; s939Tg + MO1-tomm22 ZDB-PUB-170303-5; 9 more
- hes4: (increased size) her9<uky2/uky2> ZDB-PUB-200711-8
- pkd1a: (cystic) WT + MO1-pkd1a ZDB-PUB-130610-74
- raraa: (decreased size) WT + MO1-raraa ZDB-PUB-120928-22
- taf2: (hypoplastic) taf2<hi2491Tg/hi2491Tg> ZDB-PUB-040708-1; (quality) taf2<hi2491Tg> ZDB-PUB-060503-2
- eya1: (hypoplastic) eya1<hi2933Tg/hi2933Tg> ZDB-PUB-040708-1; (quality) eya1<hi2933Tg> ZDB-PUB-060503-2
- jnr: (quality) jnr<m304> (AB) ZDB-PUB-060503-2
- unm_s246: (quality) unm_s246<s246> ZDB-PUB-060503-2
- klf8: (mislocalised) AB + MO2-klf8 ZDB-PUB-170720-15; (bilateral) AB + MO2-klf8 ZDB-PUB-170720-15; (aplastic) AB + MO2-klf8 ZDB-PUB-170720-15; 3 more
- skp1: (quality) skp1<hi3970Tg> ZDB-PUB-060503-2; (hypoplastic) skp1<hi3970Tg/hi3970Tg> ZDB-PUB-040708-1
- atp6v1f: (quality) atp6v1f<hi1988Tg> ZDB-PUB-060503-2; (hypoplastic) atp6v1f<hi1988Tg/hi1988Tg> ZDB-PUB-040708-1
- enc3: (mislocalised) WT + MO1-enc3 ZDB-PUB-121206-28
- dact2: (fibrotic) dact2<yu31/yu31> (AB) ZDB-PUB-200128-11; (absent) dact2<yu31/yu31> (AB) ZDB-PUB-200128-11
- sf3b4: (hypoplastic) sf3b4<hi1159Tg/hi1159Tg> ZDB-PUB-040708-1
- akr1a1a (aldo-keto reductase family 1, member A1a (aldehyde reductase)): (absent) akr1a1a<zf3750/zf3750>; y1Tg ZDB-PUB-210720-7; (decreased amount) akr1a1a<zf3750/zf3750>; y1Tg ZDB-PUB-210720-7; (pyruvic acid decreased amount) akr1a1a<zf3750/zf3750>; y1Tg ZDB-PUB-210720-7; 2 more
- unm_muz118: (color) unm_muz118<muz118/muz118> (AB) ZDB-PUB-150508-4
- pparab: (decreased amount) pparab<ecn4/ecn4> ZDB-PUB-200728-21; (increased amount) pparab<ecn4/ecn4> ZDB-PUB-200728-21; (triglyceride increased amount) pparab<ecn4/ecn4> ZDB-PUB-200728-21; 2 more
- adh5 (alcohol dehydrogenase 5): (increased size) WT + MO1-adh5 ZDB-PUB-140303-23
- cwf19l2: (quality) cwf19l2<hi1537Tg> ZDB-PUB-060503-2
- ddx27: (quality) ddx27<hi1086aTg> ZDB-PUB-060503-2; (hypoplastic) ddx27<hi1086aTg/hi1086aTg> ZDB-PUB-040708-1
- bmp4: (orientation whole organism left-right axis) bmp4<b1172/b1172> ZDB-PUB-111011-2; (duplicated) WT + MO3-bmp4 ZDB-PUB-070409-7; (orientation whole organism left-right axis) bmp4<b1172/+> ZDB-PUB-111011-2; 3 more
- epcam: (decreased size) epcam<hi2151Tg>; as3Tg ZDB-PUB-130403-19; (decreased size) as3Tg + MO1-epcam ZDB-PUB-130403-19; (decreased size) epcam<hi2151Tg>; s854Tg ZDB-PUB-130403-19
- rela: (decreased amount) TU + MO1-rela ZDB-PUB-180614-17; (increased amount) TU + MO1-rela ZDB-PUB-180614-17
- unm_muz112: (color) unm_muz112<muz112/muz112> (AB) ZDB-PUB-150508-4; (increased size) unm_muz112<muz112/muz112> (AB) ZDB-PUB-150508-4
- ddx46: (decreased size) ddx46<hi2137Tg/hi2137Tg> ZDB-PUB-120327-7; (decreased size) ddx46<ha4/+>; ddx46<hi2137Tg/+> ZDB-PUB-120327-7; (decreased size) ddx46<ha4/ha4> (AB) ZDB-PUB-120327-7
- upf3b: (decreased size) upf3b<zju129/zju129> (TU) ZDB-PUB-190405-14
- supv3l1: (low brightness) supv3l1<vu497Gt/vu497Gt> ZDB-PUB-120822-37; (decreased size) supv3l1<vu497Gt/vu497Gt> ZDB-PUB-120822-37
- cdt1: (decreased size) cdt1<zju601/zju601> (AB) ZDB-PUB-231114-23
- psmb1: (decreased amount) psmb1<hi2939Tg/hi2939Tg> ZDB-PUB-221209-7; (hypoplastic) psmb1<hi2939Tg/hi2939Tg> ZDB-PUB-040708-1; (quality) psmb1<hi2939Tg> ZDB-PUB-060503-2
- mcm2: (hypoplastic) mcm2<hi1244Tg/hi1244Tg> ZDB-PUB-040708-1
- sox9a: (quality) sox9a<hi1134Tg> ZDB-PUB-060503-2; (increased size) sox9a<hi1134Tg> ZDB-PUB-050711-9
- fscn1a: (decreased amount) TU + MO1-fscn1a ZDB-PUB-160823-6
- eif3ea: (quality) eif3ea<hi2470Tg> ZDB-PUB-060503-2; (hypoplastic) eif3ea<hi2470Tg/hi2470Tg> ZDB-PUB-040708-1
- rag1: (hepatocyte increased distribution) rag1<t26683/t26683> ZDB-PUB-190729-5; (hepatocyte increased amount) rag1<t26683/t26683> ZDB-PUB-190729-5; (increased amount) rag1<t26683/t26683> ZDB-PUB-170301-5; 3 more
- mrb: (quality) mrb<m305> (AB) ZDB-PUB-060503-2
- s1pr2: (bilateral) s1pr2<m93/m93> ZDB-PUB-120928-22
- foxg1a (forkhead box G1a): (cell death increased occurrence) foxg1a<sud24/sud24> ZDB-PUB-240222-6
- ephb4b: (determination of liver left/right asymmetry decreased occurrence) TU + MO2-ephb4b ZDB-PUB-160612-7
- phf5a (PHD finger protein 5A): (hypoplastic) phf5a<hi1373Tg/hi1373Tg> ZDB-PUB-040708-1
- nup93: (hypoplastic) nup93<hi4Tg/hi4Tg> ZDB-PUB-040708-1
- esr1 (estrogen receptor 1): (decreased amount) esr1<zf2164/zf2164> ZDB-PUB-181016-10
- lyst: (increased size) lyst<muz107/muz107> (AB) ZDB-PUB-150508-4; (color) lyst<muz107/muz107> (AB) ZDB-PUB-150508-4; (fatty) lyst<muz107/muz107> (AB) ZDB-PUB-150508-4
- nr3c1: (decreased mass) WT + MO2-nr3c1 ZDB-PUB-110317-12
- psm6: (composition) psm6<zf122/+> ZDB-PUB-080826-21
- nol9: (decreased size) nol9<sa1022/sa1022> ZDB-PUB-151202-3; (increased amount) nol9<sa1022/sa1022> ZDB-PUB-151202-3
- nop58: (hypoplastic) nop58<hi3118Tg/hi3118Tg> ZDB-PUB-040708-1; (quality) nop58<hi3118Tg> ZDB-PUB-060503-2
- nolc1: (quality) nolc1<hi4050Tg> ZDB-PUB-060503-2
- bmp10 (bone morphogenetic protein 10): (artery morphology) bmp10<pt527/pt527>; hu5333Tg; hu7135Tg ZDB-PUB-191213-6; (vasculature disorganized) bmp10<pt527/pt527>; hu5333Tg; hu7135Tg ZDB-PUB-191213-6; (vasculature morphology) bmp10<pt527/pt527>; hu5333Tg; hu7135Tg ZDB-PUB-191213-6; 1 more
- rpl13: (hypoplastic) rpl13<hi1016Tg/hi1016Tg> ZDB-PUB-040708-1
- hspa8: (hypoplastic) hspa8<hi138Tg/hi138Tg> ZDB-PUB-040708-1; (quality) hspa8<hi138Tg> ZDB-PUB-060503-2
- apoeb: (increased amount) apoeb<sih4/sih4> ZDB-PUB-221029-9

Further genes annotated to more specific terms (24):
- rou
- snx7 (sorting nexin 7)
- pcnt (pericentrin)
- gpc1a (glypican 1a)
- fgf10a (fibroblast growth factor 10a)
- lpar3 (lysophosphatidic acid receptor 3)
- cldn15lb (claudin 15-like b)
- atp6v1aa (ATPase H+ transporting V1 subunit Aa)
- jag1b (jagged canonical Notch ligand 1b)
- ttc17 (tetratricopeptide repeat domain 17)
- vps33b (VPS33B late endosome and lysosome associated)
- abcc12 (ATP binding cassette subfamily C member 12)
- cay
- jag1a (jagged canonical Notch ligand 1a)
- kif3b (kinesin family member 3B)
- arnt2 (aryl hydrocarbon receptor nuclear translocator 2)
- onecut1 (one cut homeobox 1)
- zeb2b (zinc finger E-box binding homeobox 2b)
- atp6v0d1 (ATPase H+ transporting V0 subunit d1)
- tulp3 (TUB like protein 3)
- phactr1 (phosphatase and actin regulator 1)
- tert (telomerase reverse transcriptase)
- vipas39 (VPS33B interacting protein, apical-basolateral polarity regulator, spe-39 homolog)
- pex13 (peroxisomal biogenesis factor 13)
